Organism: Arabidopsis thaliana
Source: Plant Cistrome DAP-seq (O'Malley et al. 2016)
Assay: DAP-seq on PCR-amplified, unmethylated leaf genomic DNA
Peaks: 771
Target rule: peak summit from 1,000 bp upstream to 200 bp downstream of the gene start

Genes with a peak near their start (210):
ACL, AGL44, AOP3, ARFB1C, ARP4A, AS2, AT1G02420, AT1G02890, AT1G05925, AT1G05930, AT1G10390, AT1G11700, AT1G12620, AT1G24010, AT1G29420, AT1G32910, AT1G34046, AT1G50575, AT1G50580, AT1G51550, AT1G51805, AT1G55440, AT1G63250, AT1G66440, AT1G66940,
AT1G72416, AT1G73240, AT1G73900, AT1G77670, AT2G01010, AT2G01023, AT2G01300, AT2G02660, AT2G03740, AT2G04795, AT2G07687, AT2G08986, AT2G10340, AT2G13900, AT2G14060, AT2G14635, AT2G16586, AT2G17525, AT2G18193, AT2G18910, AT2G19050, AT2G22370, AT2G30730, AT2G31130, AT2G32580,
AT2G34080, AT2G34950, AT2G38465, AT2G38660, AT2G42060, AT2G46640, AT2G47560, AT3G03040, AT3G05425, AT3G05910, AT3G05975, AT3G07600, AT3G11530, AT3G13672, AT3G13760, AT3G16670, AT3G19120, AT3G27480, AT3G28650, AT3G28870, AT3G46400, AT3G47890, AT3G47980, AT3G48140, AT3G51171,
AT3G52530, AT3G52941, AT3G52950, AT3G58880, AT3G58890, AT3G60290, AT3G60805, AT4G04953, AT4G05494, AT4G07666, AT4G18540, AT4G18820, AT4G21870, AT4G21880, AT4G24015, AT4G26240, AT4G27280, AT4G29090, AT4G30150, AT4G32030, AT4G34270, AT4G34272, AT4G34280, AT4G34810, AT4G36150,
AT4G37445, AT4G38825, AT5G02430, AT5G04320, AT5G05010, AT5G05450, AT5G06970, AT5G06980, AT5G11680, AT5G13940, AT5G14110, AT5G14120, AT5G14730, AT5G14910, AT5G15845, AT5G17080, AT5G18255, AT5G20050, AT5G26220, AT5G35732, AT5G37320, AT5G38010, AT5G41774, AT5G41780, AT5G44585,
AT5G49320, AT5G51190, AT5G52740, AT5G53360, AT5G54720, AT5G55460, AT5G56730, AT5G58030, AT5G60400, AT5G67350, AT7SL-1, ATCHX1, ATHB54, BBX21, BCDH BETA1, BGAL17, BOR5, BRH1, bZIP3, CAF1a, CCMH, CHX6A, CO, CYP71A12, CYP81F2,
DIN10, DPA, DTA4, EER5, EIN4, ERD15, ERF73, Fes1B, FK, FLA9, FTRA2, GATA1, GAUT7, GDH1, GGT2, GLP10, GolS6, HSC70-1, HVA22A, IBM1, IDA, iPGAM1, LACS1, LCR1, LHCB4.2,
MC2, MIR391, NADP-ME4, NRPB6A, OCT3, OPT6, OTP81, PBP1, PCK1, PIF7, PLDP2, PLSP1, PP2-A5, PUB38, PXN, PYL3, PYL5, RALF23, RDUF2, RGXT2, RNR1, ROC4, RTFL15, SEC15A, SHB,
SHN1, SNAP33, SNG1, SPY, SRS2, SSI2, TSD2, UBQ10, UMAMIT10, YSL1

Regulon: bHLH122 binding targets
Family: bHLH
GEO sample: GSM1925756
